Organism: Saccharomyces cerevisiae S288C
Source: Gene Ontology annotations
Aspect: molecular function
Evidence codes: IBA biological aspect of ancestor; IDA direct assay; IEA electronic annotation

Genes annotated directly (2):
- MPA43 (Mpa43p): enables, IBA
- YDR109C (putative phosphotransferase): enables, IDA PMID:27909055; IEA; IBA

GO term: D-ribulokinase activity
Catalysis of the reaction: ATP + D-ribulose = ADP + D-ribulose 5-phosphate.
Identifier: GO:0019150
Parent terms: is a phosphotransferase activity, alcohol group as acceptor; is a carbohydrate kinase activity
